Ckm complex (CKM)
Drosophila melanogaster, FlyBase gene groups

Identifier: FBgg0001866
Parent terms: subgroup of Mediator complexes (MEDC)

Members (4):
- Cdk8 (Cyclin-dependent kinase 8)
- CycC (Cyclin C)
- kto (kohtalo)
- skd (skuld)
